Organism: Homo sapiens
Source: DGIdb

Targets (4):
- ERBB2 (erb-b2 receptor tyrosine kinase 2): CGI
- PTEN (phosphatase and tensin homolog): CGI
- PIK3CA (phosphatidylinositol-4,5-bisphosphate 3-kinase catalytic subunit alpha): CGI
- NF2 (NF2, moesin-ezrin-radixin like (MERLIN) tumor suppressor): CGI

Compound: Chemotherapy
